Organism: Mus musculus
Source: MSigDB 2026.2.Mm, Mammalian Phenotype Ontology

Members (6):
- Idua (iduronidase, alpha-L)
- Fbn1 (fibrillin 1)
- Ctsl (cathepsin L)
- Arsb (arylsulfatase B)
- Pcnt (pericentrin (kendrin))
- Hey2 (hairy/enhancer-of-split related with YRPW motif 2)

Gene set: MP_MITRAL_VALVE_REGURGITATION
the backward reflux of blood through the mitral valve, due to insufficiency caused by disease, aging or congenital malformation
Exact source: MP:0006045
